GO term: transcription repressor complex
Species: Homo sapiens
Database: Gene Ontology annotations
Description: A protein complex that possesses activity that prevents or downregulates transcription.
Identifier: GO:0017053
Synonyms: transcription factor inhibitor complex; transcriptional repressor complex
Parent terms: is a transcription regulator complex
Child terms with annotated genes: RNA polymerase II transcription repressor complex (30); Cry-Per complex (2)
Aspect: cellular component
Evidence codes: IBA biological aspect of ancestor; IDA direct assay; IEA electronic annotation; IPI physical interaction; ISS sequence or structural similarity; NAS non-traceable author statement

Genes annotated directly (58):
- JAZF1 (JAZF zinc finger 1): part of, IDA PMID:15302918
- GATA1 (GATA binding protein 1): part of, IDA PMID:15920471
- MDM2 (MDM2 proto-oncogene): part of, IPI PMID:8875929
- PRDM10 (PR/SET domain 10): part of, IDA PMID:31143550; IBA
- CBX5 (chromobox 5): part of, ISS; IEA
- NR0B2 (nuclear receptor subfamily 0 group B member 2): part of, IPI PMID:15723037; IPI PMID:18007036
- ZBTB16 (zinc finger and BTB domain containing 16): part of, IDA PMID:12802276
- IL37 (interleukin 37): part of, IPI PMID:20935647
- MDM4 (MDM4 regulator of p53): part of, IPI PMID:18677113; IPI PMID:8875929; IBA
- CORO2A (coronin 2A): part of, IDA PMID:12628926
- NCOR2 (nuclear receptor corepressor 2): part of, IDA PMID:11804585
- AR (androgen receptor): part of, IPI PMID:18007036
- HEY2 (hes related family bHLH transcription factor with YRPW motif 2): part of, IDA PMID:11486045
- ELANE (elastase, neutrophil expressed): part of, IDA PMID:19506020
- GPS2 (G protein pathway suppressor 2): part of, IDA PMID:12628926; IDA PMID:19858209; IEA
- TBL1X (transducin beta like 1 X-linked): part of, IDA PMID:12628926; IDA PMID:15601853; IBA
- INSM2 (INSM transcriptional repressor 2): part of, IBA
- RLIM (ring finger protein, LIM domain interacting): part of, NAS PMID:11013082
- NR5A2 (nuclear receptor subfamily 5 group A member 2): part of, IPI PMID:15723037
- SP1 (Sp1 transcription factor): part of, IDA PMID:16691198
- TFAP4 (transcription factor AP-4): part of, ISS; IEA
- TP53 (tumor protein p53): part of, IPI PMID:18677113; IPI PMID:8875929
- RBBP8 (RB binding protein 8, endonuclease): part of, IDA PMID:16287852
- N4BP2L2 (NEDD4 binding protein 2 like 2): part of, IDA PMID:19506020
- HDAC2 (histone deacetylase 2): part of, IPI PMID:32101746
- PHF12 (PHD finger protein 12): part of, IDA PMID:11390640
- HDGF (heparin binding growth factor): part of, IDA PMID:19162039
- ARID4A (AT-rich interaction domain 4A): part of, IDA PMID:11283269
- INSM1 (INSM transcriptional repressor 1): part of, IDA PMID:16569215; IDA PMID:18417529; IBA
- MEN1 (menin 1): part of, IPI PMID:22327296
- CTBP1 (C-terminal binding protein 1): part of, IDA PMID:16287852; IDA PMID:19162039; ISS; IEA
- RCOR1 (REST corepressor 1): part of, IDA PMID:10734093; IPI PMID:32101746; IEA
- HDAC4 (histone deacetylase 4): part of, IDA PMID:11804585
- HOXC9 (homeobox C9): part of, IPI PMID:22615398
- SDR16C5 (short chain dehydrogenase/reductase family 16C member 5): part of, IDA PMID:16691198
- REST (RE1 silencing transcription factor): part of, IDA PMID:10734093; IBA; IEA
- KDM1A (lysine demethylase 1A): part of, IPI PMID:32101746
- RCOR3 (REST corepressor 3): part of, IPI PMID:32101746; IEA
- RBPJ (recombination signal binding protein for immunoglobulin kappa J region): part of, IDA PMID:16691198
- SPEN (spen family transcriptional repressor): part of, IDA PMID:16287852
- TBL1XR1 (TBL1X/Y related 1): part of, IDA PMID:12628926; IDA PMID:15601853; IBA
- TBL1Y (transducin beta like 1 Y-linked): part of, IBA
- GMNN (geminin DNA replication inhibitor): part of, IPI PMID:22615398; IBA
- GFI1 (growth factor independent 1 transcriptional repressor): part of, IDA PMID:12874834; IDA PMID:19506020
- ZNF350 (zinc finger protein 350): part of, IDA PMID:11090615
- NCOR1 (nuclear receptor corepressor 1): part of, IDA PMID:11804585; IDA PMID:12628926; IEA
- H1-0 (H1.0 linker histone): part of, IDA PMID:19158276
- HMGB1 (high mobility group box 1): part of, IDA PMID:19158276
- HDAC3 (histone deacetylase 3): part of, IDA PMID:11804585; IDA PMID:12628926; IDA PMID:16569215; IDA PMID:18417529
- HDAC1 (histone deacetylase 1): part of, IPI PMID:32101746; IEA
- JUND (JunD proto-oncogene, AP-1 transcription factor subunit): part of, IPI PMID:22327296
- SMAD3 (SMAD family member 3): part of, IPI PMID:20935647
- MIER1 (MIER1 transcriptional regulator): part of, IDA PMID:12482978
- DEPDC1 (DEP domain containing 1): part of, IDA PMID:20587513; IBA
- ZFPM1 (zinc finger protein, FOG family member 1): part of, IDA PMID:15920471
- ZNF224 (zinc finger protein 224): part of, IDA PMID:20587513
- CCND1 (cyclin D1): part of, IDA PMID:16569215; IDA PMID:18417529
- RELB (RELB proto-oncogene, NF-kB subunit): part of, IDA PMID:19158276

Genes annotated directly: part of, IEA (12):
C1D, CDX2, DDX20, ETV3, GLI3, JUN, LIN37, LIN9, RCOR2, SIN3A, SP3, YWHAB

Genes annotated directly: part of, ISS (4):
AKIRIN2, CTBP2, PRDM16, SKI

Further genes annotated to more specific terms (28):
BIN1 CRY2 CTNNB1 CTNNBIP1 DR1 DRAP1 E2F4 E2F5 E2F6 FOXO3 LIN52 LIN54 MAX MGA MLX MNT MXD1 MXD4 MXI1 MYC PASD1 RBBP4 RBL1 RBL2 TBX15
TBX18 TFDP1 TFDP2
